# pharyngeal interneuron(WBbt:0003668)

Organism: Caenorhabditis elegans
Source: WormEnrichr library Anatomic Associations WormBase 2018
Set type: genes associated with an anatomical structure

Genes (68):
gar-3 unc-32 alr-1 nlp-8 rig-5 dkf-1 gfi-1 gur-3 pdfr-1 pnc-1 rig-3 cysl-1 ncr-1 flp-6 frpr-18 eat-20 flp-15 rig-6 ric-19 ceh-34 hlh-2 flp-13 unc-129 frpr-4 inx-9
flp-5 unc-4 che-3 nhr-50 hlh-1 ins-10 ceh-2 ntr-1 npr-22 hlh-3 tbx-2 flp-2 hlh-14 acr-15 tmc-1 ser-7 rict-1 gpa-2 prdx-2 spp-12 unc-17 dop-4 nhr-84 ceh-20 unc-103
srab-4 flp-4 unc-6 odr-1 unc-9 unc-7 nlp-3 unc-47 sng-1 eat-4 F41C3.8 egl-36 mgl-1 gon-14 pha-2 rig-1 dbl-1 nlp-13
